# dre-miR-23a

Organism: Danio rerio
Source: miRecords validated targets

Validated targets (3):
- cemip2 (cell migration inducing hyaluronidase 2): PMID 21778427
- ctnnbip1 (catenin, beta interacting protein 1): PMID 21778427
- has2 (hyaluronan synthase 2): PMID 21778427
